# familial hypercholanemia 1

Organism: Rattus norvegicus
Source: Rat Genome Database disease ontology annotations
Evidence codes: ISO sequence orthology

A steroid inherited metabolic disorder characterized by elevated concentrations of bile acids (usually conjugated), itching, and fat malabsorption, leading to poor overall growth and deficiencies of fat-soluble vitamins that has material basis in homozygous mutation in the TJP2 gene on chromosome 9q21.

Genes annotated directly (3):
- Ephx1 (epoxide hydrolase 1): ISO from ClinVar PMID:25741868
- Baat (bile acid CoA:amino acid N-acyltransferase): ISO from ClinVar PMID:17495420
- Tjp2 (tight junction protein 2): ISO from OMIM; ISO from ClinVar PMID:12704386

Identifier: DOID:0061181
Synonyms: FHCA1
Parent terms: is a autosomal recessive disease; is a Familial Hypercholanemia
